MERRF ORPHA:551
Homo sapiens, Enrichr library Orphanet Augmented 2021

Set type: genes associated with a disease
Resource: http://www.orphadata.org/

Genes (110):
MTND2P28, PCBP1, PCBP2, PRAF2, POM121, ZNF580, STX16, CCNK, POM121C, MT-TF, SF1, BICRA, CTDNEP1, PROSER1, ATF7, RAB7A, TP53INP2, IKZF4, SAMD4B, CYB5R3, MNT, ANKRD11, RAB5B, MTND6P4, MT-RNR1,
SLC25A23, UBE2V1, FAM222B, MTND4P12, MT-ND5, ATP6V0C, HNRNPUL2, MLXIP, AHDC1, TMEM198B, HNRNPA3, EIF1, PHACTR4, HNRNPH3, ZMIZ1, SLC9A1, FOXP4, ENTREP3, ANP32B, HNRNPD, EIF5B, CS, GPATCH8, CAMTA2, MTND5P11,
CHERP, EP400, PLBD2, RNF44, ATXN2L, FBRSL1, NAA60, RPRD2, MT-TS1, POLR2A, MTCO2P12, R3HDM2, ZSWIM9, MT-TH, MBD6, MTATP6P1, TPP1, TAF15, RNF208, PTPN23, MT-TQ, SRCAP, MT-TL1, MTND1P23, MTCO3P12,
SP2, FUS, WIPF2, SRRM2, MT-TK, C22orf46P, SRP68, LENG8, PRKACA, PRR12, NFIC, NCOR2, SEC63, MT-TP, BRD4, DLGAP4, POGZ, YJEFN3, NCOA6, RERE, CIZ1, SRRM1, VAMP2, MTCO1P12, TARDBP,
SMG7, ZNF444, ZMIZ2, RABL2B, ATN1, RAB11B, MT-TS2, ZBED3, SCAMP4, DVL3
